Organism: Homo sapiens
Source: ChEA3 tissue library, lung
Content: genes co-expressed with the factor in samples of this tissue

Co-expressed genes (300):
NHSL3, RIPK4, KLF5, KCNK1, EPHX3, EPS8, CAMSAP3, SORCS2, TNFRSF21, PANX2, SACK1E, PPL, FUT3, CDC42EP1, SULF2, PCDH1, KCNK5, ZDHHC9, MYH14, SOX15, VWA1, ABHD17C, ITPR3, FGFR3, EPHB6,
EVPLL, JUP, ERRFI1, BAIAP2L1, MUC1, SACK1H, VGLL1, B3GNT3, ARHGEF16, SRMS, CLDN7, PCP4L1, GAREM1, TACSTD2, GRHL2, TMC4, HEXIM1, GPRC5A, OVOL1, CDC42EP4, SESTD1, KRT8, S100P, SLC44A3, CLDN4,
SH3RF1, MAL, MISP, ARHGEF5, RAP1GAP, CCDC6, ESYT2, UGT1A3, UGT1A6, CDC50B, JDP2, ELF3, RAB15, HMGA1P5, KRT19, TRIM29, DTX4, UGT1A4, HID1, CHIA, KRT13, ESRP2, MMP15, PRR15, GALNT12,
COBL, SPINT2, KLK8, ARHGEF34P, SLC25A23, RP5-1187M17.10, MAPK13, ITGB6, KLK5, CAPN8, MST1P2, MST1L, DAG1, IRX5, PPP1R13L, IRS2, CLPTM1L, EPS8L1, RP5-878I13.2, CACNG4, WNT7B, ELMO3, NCOR2, EPB41L1, LAD1,
CDS1, IGSF3, FAM110C, FAM174B, TMEM184B, BCAM, PTPRU, RAB25, TRIB1, CNNM4, SP6, SLC25A47P1, ARHGAP42, AL135787.1, OR7E91P, PKP2, LSR, GIPC1, RNF128, GATA6, AQP3, CDC42BPB, LMTK2, CNOT12, RAB17,
INHBB, AMN, AMOT, EPS8L2, THNSL2, PLEKHG6, EPHX1, ARHGEF35, PSCA, SEZ6L2, NR2F6, STARD10, MST1R, ARHGAP27, PRSS16, PALM3, HOXD1, MYO1D, GPRC5C, KCNS3, PLEKHA6, SSH3, TJP3, EXOC3, C1orf116,
ARSD, KLK6, RNF39, WWC1, BICDL2, ENTPD3, RXRA, CUL3, BOK, BCL9L, TNK1, NOTCH3, MARK2, AHCYL1, CLDN9, TMPRSS2, DOK7, NRARP, SHROOM3, DOK4, SFN, OBSL1, ATF3, MAB21L4, ZNF488,
PKP3, SPACA4, FOXP4, MGST1, CRB3, PTPRF, MPZL2, ALDH3A2, MBOAT7, BAIAP2, ZBTB7C, RANBP9, TMEM63B, BACE2, MAFK, PTGFRN, ABCD3, CCDC120, RP11-2C24.9, MMP28, PRSS8, ANKS6, G6PD, CTAGE4, C4BPA,
IGLJCOR18, ALDH5A1, SMPDL3B, CAPN1, IRX3, IL22RA1, LPCAT1, AC007325.2, SOWAHB, LLGL2, EZR, AP1M2, ENTPD2, PHETA1, TMEM139, C6orf132, ATP1B1, PRR12, INAVA, CHMP4B, RP11-885L14.1, GALNT3, ST6GALNAC1, FBRS, LYPD3,
CMTM4, FAHD2P1, ST14, FSTL5, CTAGE8, RP11-757F18.3, TMEM184A, FBXO2, DAP, MSLN, CH507-42P11.8, DDR1, PRRG2, MICALL1, GPR160, MALL, LMTK3, SERINC5, B4GALNT3, ZFP36L1, PPP1R26, PRKCI, RASSF7, ATP1A1, NAPSA,
SLC9A2, NAT2, ANO1, PABPC4, ANXA11, C9orf152, CD2AP, FOXA2, CYP4F12, TEAD3, CYTH3, AGPAT2, GJB3, KRT3, MKNK2, RNF44, CDC42BPA, DEPTOR, EVPL, NLRP2, ZNF787, STX19, CDH1, HDAC11, CDK18,
LIPH, MYO5C, USP40, HLF, SPRED2, MEGF6, KIAA0319L, RP11-719K4.3, REPIN1, STK32A, COL4A4, PNKD, MUC20, SH3GLB2, MUC5B, RUSF1, AC254995.1, CEBPA, CNKSR1, GJB1, OCLN, CLINT1, ZNF865, SLC2A4RG, RAPGEFL1

Transcription factor: FOXQ1 (forkhead box Q1)
